TRICLOSAN
Homo sapiens, Harmonizome dataset DGIdb Drug Targets 2026

An aromatic ether that is phenol which is substituted at C-5 by a chloro group and at C-2 by a 2,4-dichlorophenoxy group. It is widely used as a preservative and antimicrobial agent in personal care products such as soaps, skin creams, toothpaste and deodorants as well as in household items such as plastic chopping boards, sports equipment and shoes. (Chemical Entities of Biological Interest Ontology, CHEBI_164200)

Link: https://dgidb.org/results?searchType=drug&searchTerms=TRICLOSAN
Set type: drug
Association: protein-drug associations by data aggregation and curation
Measurement: association by data aggregation

Genes (6):
- RXRA (retinoid X receptor alpha)
- HSP90AA1 (heat shock protein 90 alpha family class A member 1)
- SMAD3 (SMAD family member 3)
- HPGD (15-hydroxyprostaglandin dehydrogenase)
- NFE2L2 (NFE2 like bZIP transcription factor 2)
- AR (androgen receptor)
